Organism: Canis lupus familiaris
Source: Gene Ontology annotations
Aspect: cellular component
Evidence codes: IBA biological aspect of ancestor; IEA electronic annotation

Genes annotated directly (3):
- CAPZA3 (capping actin protein of muscle Z-line subunit alpha 3): is active in, IBA | located in, IEA
- CAPZA2 (capping actin protein of muscle Z-line subunit alpha 2): is active in, IBA | located in, IEA
- LOC612266 (F-actin-capping protein subunit alpha-1-like): is active in, IBA | located in, IEA

Genes annotated directly: is active in, IBA (4):
EPB41L2, ARPC5L, EPB41, ARPC5

Genes annotated directly: located in, IEA (10):
SPTBN5, TRPC4, NOS2, MYH9, DMTN, SPTB, TMOD1, GYPC, CTTN, SPTA1

Further genes annotated to more specific terms (59):
- A0A8I3PVI5
- A0A8I3PXP0
- ACTN2 (actinin alpha 2)
- ACTN3 (actinin alpha 3)
- ANLN (anillin, actin binding protein)
- BSN (bassoon presynaptic cytomatrix protein)
- CDH1 (cadherin 1)
- CLDN5 (claudin 5)
- COBL (cordon-bleu WH2 repeat protein)
- CORO1A (coronin 1A)
- COTL1 (coactosin like F-actin binding protein 1)
- DBNL (drebrin like)
- DLC1 (DLC1 Rho GTPase activating protein)
- ERC1 (ELKS/RAB6-interacting/CAST family member 1)
- ERC2 (ELKS/RAB6-interacting/CAST family member 2)
- FCHSD1 (FCH and double SH3 domains 1)
- GMFB (glia maturation factor beta)
- GMFG (glia maturation factor gamma)
- HCLS1 (hematopoietic cell-specific Lyn substrate 1)
- HIP1 (huntingtin interacting protein 1)
- HIP1R (huntingtin interacting protein 1 related)
- IQGAP1 (IQ motif containing GTPase activating protein 1)
- KNCN (kinocilin)
- LANCL2 (LanC like glutathione S-transferase 2)
- LLGL1 (LLGL scribble cell polarity complex component 1)
- LLGL2 (LLGL scribble cell polarity complex component 2)
- MED28 (mediator complex subunit 28)
- MISP (mitotic spindle positioning)
- MLPH (melanophilin)
- MOBP (myelin associated oligodendrocyte basic protein)
- MTSS2 (MTSS I-BAR domain containing 2)
- MYADM (myeloid associated differentiation marker)
- MYH2 (myosin heavy chain 2)
- MYO1A (myosin IA)
- MYRIP (myosin VIIA and Rab interacting protein)
- NF2 (NF2, moesin-ezrin-radixin like (MERLIN) tumor suppressor)
- NUMA1 (nuclear mitotic apparatus protein 1)
- PCLO (piccolo presynaptic cytomatrix protein)
- PJVK (pejvakin)
- PLEKHH2 (pleckstrin homology, MyTH4 and FERM domain containing H2)
- PLS1 (plastin 1)
- PPP1R9B (protein phosphatase 1 regulatory subunit 9B)
- PRKCB (protein kinase C beta)
- RAPGEF3 (Rap guanine nucleotide exchange factor 3)
- RIMS1 (regulating synaptic membrane exocytosis 1)
- RIMS2 (regulating synaptic membrane exocytosis 2)
- RIMS3 (regulating synaptic membrane exocytosis 3)
- RIMS4 (regulating synaptic membrane exocytosis 4)
- RTKN (rhotekin)
- SAMD14 (sterile alpha motif domain containing 14)
- SHROOM1 (shroom family member 1)
- SHROOM3 (shroom family member 3)
- SHROOM4 (shroom family member 4)
- SNX9 (sorting nexin 9)
- SPTAN1 (spectrin alpha, non-erythrocytic 1)
- SPTBN1 (spectrin beta, non-erythrocytic 1)
- SPTBN2 (spectrin beta, non-erythrocytic 2)
- TMC2 (transmembrane channel like 2)
- WDR1 (WD repeat domain 1)

GO term: cortical cytoskeleton
The portion of the cytoskeleton that lies just beneath the plasma membrane.
Identifier: GO:0030863
Parent terms: is a cytoskeleton; part of cell cortex
Child terms with annotated genes: cortical actin cytoskeleton (54); cortical microtubule cytoskeleton (1); cytoskeleton of presynaptic active zone (9)
